Disease: pervasive developmental disorder
Species: Xenopus tropicalis
Database: Alliance of Genome Resources disease annotations
Description: A developmental disorder of mental health that refers to a group of five disorders characterized by impairments in socialization and communication, as well as restricted interests and repetitive behaviors.
Identifier: DOID:0060040
Synonyms: pervasive child development disorders; pervasive development disorder; pervasive development disorders
Parent terms: is a developmental disorder of mental health; is a Neurodevelopmental Disorders
Child terms with annotated genes: autism spectrum disorder (274); congenital variant of Rett syndrome (1); Rett syndrome (4)
Evidence codes: IEA electronic annotation

Associated genes (2):
- drd4 (dopamine receptor D4): marker via orthology, IEA based on DRD4 (Hsa)
- drd5 (dopamine receptor D5): marker via orthology, IEA based on DRD5 (Hsa)

Further genes annotated to more specific terms (277):
abca3 adipoq adsl agap1 agap2 ahi1 aldh1a2 aldh1b1 aldh1l1 aldh2 aldoa aldob aldoc ank2 ap2a1 ap2s1 arhgap32 arhgef10 arid1b arvcf ash1l asph atxn2 atxn2l avpr1b
baiap2 bckdk bcl11a bdnf brinp1 brsk2 c4a cacna1c cacna1f cacna1s cadm2 cadps2 camk2a caprin1 cask cdipt cdkl5 cfl1 cfl2 chd1 chd2 chd6 chd7 chd8 chd9
chrnb2 cntnap1 cntnap2 cntnap4 cntnap5 comt comt.2 coro1a coro1c coro6 creb1 crebbp csde1 ctnnb1 ctnnd1 ctnnd2 cul3 cyfip1 dab1 denr dgcr8 dlg1 dlg2 dlg3 dlg4
dlgap4 dnm1 dnm2 dnm3 doc2a doc2b dscam dscaml1 dstn dyrk1a efr3a efr3b eif4b eif4e eif4e1b eif4ebp2 elp2 en2 ext1 fmr1 foxg1 foxp1 foxp2 frmd5 frx1l
fxr1 gabra2 gabra5 gabrb1 gabrb3 gad1 gad2 glo1 grin1 grn gstm1 hoxa1 hras hspd1 htr2a htr2b htr2c ihh il6 itga4 itpr3 jakmip1 jarid2 katnal2 kcnd3
kcnq3 kctd10 kdm2a kdm4c kdm5a kdm5b kdm5c kif3b kif3c kmt2e kmt5b kmt5c lamb1 lamc1 lamc2 LOC100135405 LOC100486148 LOC100495198 LOC100496364 LOC101733641 lrba lrfn2 maoa mapk1 mbd5
mbd6 mecp2 mef2a mef2c mef2d met mhc2-dab mmp9.2 mocos mtr naa15 naa16 nbea ndst1 ndst2 ndst3 ndst4 nf1 nlgn1 nlgn2 nlgn3 nlgn4x nova2 nr3c2 nrcam
nrp2 nrxn1 nrxn2 nrxn3 nsf ntrk2 oprl1 oprm1 pak1 pak2 pak3 pax6 pdgfrb pdpk1 pecam1 pianp pik3cg pkp1 pkp2 pkp3 pkp4 pogz ppp4c prex1 prickle1
ptchd1 pten rapgef4 reln rims1 rims2 rims3 rims4 rph3a rph3al rpl10 rpp25 scamp1 scamp3 scamp5 scgn scn1a septin4 septin5 setdb1 sh3rf2 shank1 shank2 shank3 shh
slc25a12 slc6a2 slc6a3 slc6a4 slc7a5 slc9a6 slc9a7 slc9a9 sptan1 srsf11 ssbp2 ssbp3 ssbp4 syn1 syn2 syn3 tafa3 tanc1 tanc2 taok1 taok2 taok3 tbr1 tbx1 tbx6
tcf20 tlcd3a tlcd3b tmlhe tmprss9 tnf tnfaip1 tph2 trpc1 trpc4 trpc5 tsc1 tsc2 tshz3 tufm ube3a usp30 vamp2 vdr vldlr vrk3 wdfy3 wdfy4 wdr75 ypel1
ypel2 znf280d
